Proteasome A-type subunit
Homo sapiens, Harmonizome dataset InterPro Predicted Protein Domain Annotations

Link: https://www.ebi.ac.uk/interpro/entry/IPR023332
Set type: protein domain
Association: protein-protein domain associations by sequence similarity to domain signatures
Measurement: association by computational motif search

Genes (8):
PSMA1, PSMA2, PSMA3, PSMA4, PSMA5, PSMA6, PSMA7, PSMA8
